# TERT-RMRP complex

Organism: Macaca mulatta
Source: Gene Ontology annotations
Aspect: cellular component
Evidence codes: IEA electronic annotation

A ribonucleoprotein complex that has RNA-directed RNA polymerase (RdRP) activity, and is composed of telomerase reverse transcriptase (TERT) and the non-coding RNA component of mitochondrial RNA processing endoribonuclease (RMRP).

Genes annotated directly (1):
- TERT (telomerase reverse transcriptase): part of, IEA

Identifier: GO:1990572
Synonyms: telomerase reverse transcriptase:RMRP RNA complex
Parent terms: is a RNA-directed RNA polymerase complex; is a ribonucleoprotein complex
